# DNAL4

Organism: Homo sapiens
Source: miEAA, miRTarBase mature

microRNAs (2):
- hsa-miR-335-5p
- hsa-miR-26b-5p
